# mitochondrial fusion

Organism: Xenopus tropicalis
Source: Gene Ontology annotations
Aspect: biological process
Evidence codes: IBA biological aspect of ancestor; IEA electronic annotation; ISS sequence or structural similarity

Merging of two or more mitochondria within a cell to form a single compartment.

Genes annotated directly (5):
- pld6 (phospholipase D family member 6): acts upstream of or within, ISS
- usp30 (ubiquitin specific peptidase 30): acts upstream of or within, ISS
- LOC101730485 (mitoguardin 2): acts upstream of or within, IEA
- LOC101732742 (uncharacterized LOC101732742): acts upstream of or within, IEA
- LOC108644519 (mitoguardin 2-like): acts upstream of or within, IEA

Genes annotated directly: acts upstream of or within, IEA | involved in, IBA (5):
- mfn1 (mitofusin 1)
- mfn2 (mitofusin 2)
- miga1 (mitoguardin 1)
- miga2 (mitoguardin 2)
- rcc1l (RCC1 like)

Genes annotated directly: involved in, IBA (4):
bax, gdap1, mcl1, opa1

Identifier: GO:0008053
Synonyms: mitochondrion fusion
Parent terms: is a mitochondrion organization; is a organelle fusion
